alpha-2C adrenergic receptor binding
Rattus norvegicus, Gene Ontology annotations

Binding to an alpha-2C adrenergic receptor.

Identifier: GO:0031696
Parent terms: is a adrenergic receptor binding
Aspect: molecular function
Evidence codes: IEA electronic annotation; ISO sequence orthology

Genes annotated directly (2):
- Aplp1 (amyloid beta precursor like protein 1): enables, IEA; ISO
- Adra2a (adrenoceptor alpha 2A): enables, IEA; ISO
